# general transcription initiation factor activity (GO:0140223)

Organism: Mus musculus
Source: miEAA, GO Annotations indirect mature

microRNAs (1):
mmu-miR-181a-5p
